microRNA set: L-fuconate dehydratase activity (GO:0050023)
Species: Homo sapiens
Database: miEAA, GO Annotations indirect mature

microRNAs (3):
- hsa-miR-34b-3p
- hsa-miR-192-5p
- hsa-miR-26b-5p
